Organism: Rattus norvegicus
Source: miEAA, miRWalk GO mature

microRNAs (1):
rno-miR-98-5p

microRNA set: GO0045664 regulation of neuron differentiation
